Organism: Homo sapiens
Source: Harmonizome dataset GO Cellular Component Annotations 2023
Set type: cellular component
Association: gene-cellular component associations from curated gene annotations
Measurement: association by literature curation

Genes (14):
- DR1 (down-regulator of transcription 1)
- KAT14 (lysine acetyltransferase 14)
- KAT2A (lysine acetyltransferase 2A)
- KAT2B (lysine acetyltransferase 2B)
- MAP3K7 (mitogen-activated protein kinase kinase kinase 7)
- MBIP (MAP3K12 binding inhibitory protein 1)
- POLE3 (DNA polymerase epsilon 3, accessory subunit)
- POLE4 (DNA polymerase epsilon 4, accessory subunit)
- SGF29 (SAGA complex associated factor 29)
- TADA2A (transcriptional adaptor 2A)
- TADA3 (transcriptional adaptor 3)
- WDR5 (WD repeat domain 5)
- YEATS2 (YEATS domain containing 2)
- ZZZ3 (zinc finger ZZ-type containing 3)

Set: ATAC complex
Link: http://amigo.geneontology.org/amigo/term/GO:0140672
